Organism: Homo sapiens
Source: Rat Genome Database disease ontology annotations
Evidence codes: IAGP association of genotype and phenotype

Genes annotated directly (2):
- AMH (anti-Mullerian hormone): IAGP from ClinVar PMID:25741868
- POC1B (POC1 centriolar protein B): IAGP from ClinVar; IAGP from OMIM

Disease: cone-rod dystrophy 20
A cone-rod dystrophy that has material basis in homozygous or compound heterozygous mutation in the POC1B gene on chromosome 12q21.
Identifier: DOID:0111026
Synonyms: CORD 20; CORD20; POC1B-RELATED CONDITION; POC1B-RELATED DISORDERS
Parent terms: is a cone-rod dystrophy; is a retinitis pigmentosa
